vitelliform macular dystrophy
Rattus norvegicus, Alliance of Genome Resources disease annotations

A macular degeneration that it is characterized by the disruption of cells in a small area near the center of the retina, the macula and may cause progressive vision loss.

Identifier: DOID:0050661
Synonyms: juvenile-onset vitelliform macular dystrophy; vitelliform dystrophy; vitelliform macular dystrophies
Parent terms: is a macular degeneration; is a Hereditary Eye Diseases
Evidence codes: IEA electronic annotation

Associated genes (5):
- Best1 (bestrophin 1): implicated via orthology, IEA based on BEST1 (Hsa), Best1 (Mmu)
- Htra1 (HtrA serine peptidase 1): implicated via orthology, IEA based on HTRA1 (Hsa)
- Impg1 (interphotoreceptor matrix proteoglycan 1): implicated via orthology, IEA based on IMPG1 (Hsa)
- Impg2 (interphotoreceptor matrix proteoglycan 2): implicated via orthology, IEA based on IMPG2 (Hsa), Impg2 (Mmu)
- Prph2 (peripherin 2): implicated via orthology, IEA based on PRPH2 (Hsa)
